Gene list: integrin alpha9-beta1 complex
Species: Homo sapiens
Database: Harmonizome dataset COMPARTMENTS Text-mining Protein Localization Evidence Scores
Description: An integrin complex that comprises one alpha9 subunit and one beta1 subunit. (Gene Ontology, GO_0034679)
Set type: cellular component
Association: protein-cellular component associations from automated text-mining of biomedical literature
Measurement: association by text-mining

Genes (28):
- ITGA9 (integrin subunit alpha 9)
- TNC (tenascin C)
- ADAM12 (ADAM metallopeptidase domain 12)
- ITGA4 (integrin subunit alpha 4)
- CEBPZ (CCAAT enhancer binding protein zeta)
- SPP1 (secreted phosphoprotein 1)
- ADAM8 (ADAM metallopeptidase domain 8)
- VEGFC (vascular endothelial growth factor C)
- SAT1 (spermidine/spermine N1-acetyltransferase 1)
- VCAM1 (vascular cell adhesion molecule 1)
- ADAM2 (ADAM metallopeptidase domain 2)
- CPB2 (carboxypeptidase B2)
- MADCAM1 (mucosal vascular addressin cell adhesion molecule 1)
- PXN (paxillin)
- CPA6 (carboxypeptidase A6)
- CPB1 (carboxypeptidase B1)
- ITGB7 (integrin subunit beta 7)
- TGM2 (transglutaminase 2)
- TAGLN (transgelin)
- THBS1 (thrombospondin 1)
- ITGB1 (integrin subunit beta 1)
- CCL3 (C-C motif chemokine ligand 3)
- PTHLH (parathyroid hormone like hormone)
- NGF (nerve growth factor)
- C5AR1 (complement C5a receptor 1)
- ANXA2 (annexin A2)
- TNFRSF11B (TNF receptor superfamily member 11b)
- NGFR (nerve growth factor receptor)
